Postsynaptic Specialization Membrane (GO:0099634)
Homo sapiens, Enrichr library GO Cellular Component 2026

Set type: genes annotated to a Gene Ontology cellular component
Resource: http://www.geneontology.org/

Genes (69):
GSG1L, LRRC4, ADAM22, NLGN4Y, GRIK2, NTM, GRIN2B, ASIC1, GRIN2A, DAGLA, LRRC4B, GRID1, SYNDIG1, LRFN4, CACNG5, GRIN2C, GRM5, LRRC4C, NLGN2, GRIN3B, NLGN1, GABRB3, PLPPR4, GRIN1, GABRG2,
NETO1, GRIK1, CACNG2, GRIN3A, GRIN2D, LRRTM1, GRIA2, GRIK4, GABRA1, DLG2, CACNG3, GRIA4, GRIK3, DLG4, IQSEC2, CACNG7, GRM1, LRFN2, CACNG4, SLITRK3, SORCS3, GRIA1, ATP2B2, CACNG8, GRIA3,
NETO2, LRFN1, LRRTM2, LRFN5, IGSF21, DLG1, GABRB2, PTPRS, CLSTN2, GABRA6, GRIK5, GRID2, SLITRK1, DLG3, IQSEC1, CLSTN3, CLSTN1, IQSEC3, NLGN4X
